Gene list: NCIH146
Species: Homo sapiens
Database: Harmonizome dataset CCLE Cell Line Gene CNV Profiles
Description: Small cell lung cancer cell line. (BRENDA Tissue and Enzyme Source Ontology, BTO_0003024)
Set type: cell line
Association: gene-cell line associations by copy number variation of gene across cell lines
Measurement: copy number variation by microarray

High copy number (1368):
SH2D1A, HGC6.3, KIF25, FRMD1, AFDN, PRB1, SLC66A2, TXNL4A, HSBP1L1, RBFA, KCNG2, SLC9A9, MIR5011, PARD6G-AS1, PARD6G, CDH19, TMPRSS11D, STAP1, UBA6, GNRHR, UBA6-DT, CTDP1, TMPRSS11GP, TMPRSS11A, LOC643542,
LOC550113, SYT14P1, DSEL, TFDP2, ADNP2, FTLP10, TMPRSS11B, TMPRSS11BNL, TTC14, CCDC39, ALDH8A1, MIR3662, TMPRSS11F, DNAJC19, FXR1, SALL3, LOC100131655, LINC00908, ZNF516, LOC339298, DACT2, TMEM242, NFATC1, CTSLP2, OPRM1,
KC6, THBS2, ROCK1, ATP9B, PIK3C3, SOX2, SOX2-OT, GALR1, ZNF236, SMOC2, SCAF8, MBP, GTF2H5, ESCO1, SERAC1, GJA1, SYNJ2-IT1, SHLD2P3, IPCEF1, MIR3692, LINC00242, C6orf120, DYNLT2, PHF10, LINC00574,
ERMARD, WDR27, DYNLT1, CLDN20, CNKSR3, L3MBTL3, SMIM21, TSHZ1, PTGR3, TFB1M, CBLN2, LOC400655, FBXO15, C18orf63, TIMM21, MIR320C1, SNRPD1, TULP4, HSF2, MIR4466, GREB1L, SNX9, SYTL3, LOC100505817, SYNJ2,
LOC100505776, TBP, PDCD2, PSMB1, SYT4, TBC1D32, LOC154449, MIR4644, DLL1, SERINC1, LOC729950, TUSC7, IYD, RIT2, FAM120B, TMEM244, TMEM200A, SAMD3, DIPK1C, TAAR3P, TAAR1, TAAR2, CYB5A, SERPINB8, LINC00305,
HMSD, SERPINB10, SERPINB2, TMEM182, SLC67A2, NOX3, CREBL2, TMX3, LOC400654, ABHD3, CD226, LOC284294, RTTN, SOCS6, ARID1B, MYO5B, CNDP1, ZNF407-AS1, CNDP2, SLC9A2, ZNF407, SMLR1, EPB41L2, KIAA0408, MTCL3,
C6orf58, ZBTB2, DCPH1, MIR548AV, CFAP53, CXXC1, MBD1, MIR4320, SKA1, TPGS2, MYCT1, VIP, SS18, CLVS2, FABP7, SMPDL3A, LINC00602, LINC00473, MIR5583-2, MIR5583-1, TBXT, NOL4, RPS6KA2-IT1, MIR1913, C6orf118,
TRDN, SNORD58A, SNORD58C, SNORD58B, RPL17, MIR1539, ZBTB7C, C18orf32, ACAA2, RPL17-C18orf32, SCARNA17, LIPG, MIR4743, DUSP16, PDE10A, PPP1R14C, LINC01630, DCC, ARHGAP18, THEMIS, PSMA8, MAPK4, MRO, ME2, ELAC1,
PRR18, SFT2D1, TAAR5, MPC1, LOC100289495, RNF217-AS1, HDDC2, MIR1-2, MIR133A1, ULBP3, RAET1E-AS1, RAET1K, RAET1E, RAET1G, RAET1L, ULBP2, ULBP1, CENPW, FBXO5, MTRF1L, RGS17, ATP5F1A, HAUS1, ARK2N, KCNIP4-IT1,
HDHD2, PIAS2, IER3IP1, SMAD2, ELOA3BP, ELOA2, ELOA3DP, ELOA3P, KATNAL2, RSPO3, AKAP12, DOK6, NETO1, RNF146, ECHDC1, RMND1, EPM2A, FBXO30, LOC100507557, SHPRH, AQP4-AS1, PKIB, FAM30A, HRH4, LOC100505549,
RAB32, ARK2C, LOXHD1, SOD2, WTAP, AKAP7, MEX3C, LINC00882, TIAM2, GAREM1, LAMA2, KATNA1, ZC3H12D, SUMO4, PPIL4, TAF4B, MIR198, FSTL1, STX7, SNORA33, SNORD101, SNORD100, RPS12, SLC18B1, TAAR6,
TAAR8, TAAR9, VNN2, VNN3P, CCDC54, VNN1, RNF217, LRP11, SNORA37, MBD2, C18orf54, POLI, STARD6, TPD52L1, SULT1E1, CSN2, CSN1S1, HTN1, HTN3, STATH, CSN1S2AP, MAPRE1, IGSF11-AS1, INO80C, CCDC102B,
LOC100505474, HEY2, LOC643623, NUP43, MIR3591, BPIFA2, MIR122, PTPRK, PRB3, ZNF397, ZSCAN30, ZNF271P, ZNF24, ZNF396, BPIFB2, BPIFB6, LINC01013, TMEM181, SYNE1, LRRC58, NR1I2, GSK3B, ARG1, DYM, MIR4744,
MRPL18, TCP1, SNORA29, SNORA20, SMAD7, GPR156, TAGAP, RSPH3, PACRGL, CTIF, BPIFB3, UPK1B, B4GALT4, SERPINB7, ACAT2, LOC100129518, BPIFB4, AQP4, FECH, ONECUT2, BOD1L2, NARS1, ST8SIA3, LINC-ROR, CHST9,
MIR4319, CCN2, CTAGE9, MED23, OR2A4, ENPP3, SETBP1, SLC35D3, LOC100128176, C18ORF21, NHEG1, IL20RA, MTHFD1L, IMPACT, UST, LRP6, PLEKHG6, TNFRSF1A, ZNF705A, CLEC4A, POU5F1P3, FHOD3, TRMT11, OSTCP1, WBP11P1,
DNMT3B, BPIFA3, BPIFA1, MIR4529, CCDC68, IFFO1, GAPDH, MRPL51, SCARNA10, NCAPD2, RAB27B, BPIFA4P, VAMP1, ASXL3, TXNL1, TCF4, MIR3975, TEX55, CELF4, SCNN1A, LTBR, PCMT1, CD9, MEP1B, SULT1B1,
UGT2A1, UGT2A2, SMR3B, DYNAP, CCDC170, UGT2B4, LRRC23, MIB1, CSN1S2BP, PRR27, PLG, FDCSP, ODAM, CSN3, OPRPN, LINC00907, NHSL1-AS1, CCDC28A, LOC100507462, ABRACL, REPS1, HECA, LINC02901, MIR3145, HEBP2,
NHSL1, ALPK2, ZNF532, LINC00937, CDH20, CITED2, LOC645434, DTNA, LOC100132735, CABS1, CD86, SLC22A2, OLIG3, MIR302F, LPAL2, ZNF490, SLC22A3, MAS1, AIRN, PCAT18, IGF2R, LOC729603, SLC22A1, CAHM, DKFZp451B082,
PACRG-AS1, AMTN, KIAA1328, CFAP91, PMAIP1, COX17, LAG3, PTMS, POPDC2, MIR320C2, PNLDC1, CD4, PLA1A, ARHGAP31, ADPRH, CD80, TMEM39A, TIMMDC1, POGLUT1, SERPINB5, SERPINB13, SERPINB12, SERPINB4, VPS4B, KDSR,
ZCCHC2, PHLPP1, FNDC1, CABYR, ADAM6, SLC39A6, ELP2, SERPINB11, MUC7, TNFRSF11A, BPIFB1, ZNF521, TAB2, ATN1, C12orf57, PTPN6, MIR200C, MIR141, ENO2, PHB2, SCARNA12, ENPP1, CD27, TAPBPL, CD27-AS1,
C1RL-AS1, C1RL, RBP5, C1R, EMG1, LPCAT3, C1S, IL22RA2, PBOV1, NTF3, ADAT2, MIR187, ARFGEF3, IFNGR1, EZR, MOCOS, RNF138, CASR, MANSC1, LOH12CR2, ST8SIA5, MIR4318, ECHDC3, FOXJ2, C3AR1,
NECAP1, USP6NL, PRB4, TBPL1, GALNT1, MAPRE2, PIANP, OACYLP, NANOG, NANOGNB, ING4, CLEC4C, RNF125, ACRBP, NOP2, LPAR5, CHD4, SCARNA11, SLC14A1, NDUFB4, RABL3, HGD, AFG1L, BCL2L14, GTF2E1,
GINM1, LINC00710, TCF21, LINC01312, SFTA1P, POLQ, RNF152, CELF2-AS2, LINC00326, GNB3, GPR162, P3H3, TPI1, CDCA3, SPSB2, USP5, HCLS1, DSTNP2, MC4R, MGC45800, RPP38, RPP38-DT, KCTD1, SMR3A, COMMD7,
LOC153910, TXLNB, ECT2L, HIVEP2, CCBE1, LMAN1, CPLX4, RAX, MALT1, MIR4741, PPIAP30, MIR4796, PSTPIP2, AMBN, SUN5, ALCAM, ILDR1, DTX3L, MIX23, WDR5B, FAM162A, CSTA, KCNIP4, MINDY3, ACBD7,
OLAH, QKI, CDK5RAP1, ACSM4, PARP14, PARP15, OSBPL1A, COPS7A, RELCH, GRM1, KATNBL1P6, ADGB, TTR, TRAPPC8, DSG2, B4GALT6, SLC25A52, LOC100652770, GTPBP8, CLSTN3, PEX5, PDE7B, PEX3, BCLAF1, MTFR2,
SLC49A4, FUCA2, LOC100129550, ZNF791, LOC285740, UPF2, SLC2A12, DSG1, MIR4480, LOC149950, C20orf203, CDH2, WDR7, LINC01010, SEC11C, GRP, CD163, ZNF384, CD163L1, DPPA3, APOBEC1, GDF3, SIGLEC15, EPG5, NEDD4L,
SLC14A2, CCDC167, CMTR1, TBC1D22B, LSAMP, SNTA1, VTA1, MAP7, DUBR, ADGRG6, LOC283070, SLC15A2, EAF2, STX11, STXBP5L, RPL13P5, ARGFX, NMBR, CELF2, STXBP5, MIR1305, SEC22A, MAP3K4, C20orf144, NECAB3,
E2F1, ACTL10, CBLB, PDIA5, MCM10, PHYH, UCMA, CBFA2T2, CAMK1D, AGPAT4-IT1, FAM171A1, RBBP8, NMT2, LATS1, SF3B5, NUDT5, DSC1, MIR4446, SPICE1, SIDT1, AGPAT4, HINT3, RMP64, CFAP44-AS1, CFAP44,
PARP9, KPNA1, MIR3668, HYMAI, LINC01277, PLAGL1, LTV1, ZC2HC1B, HACD2, CIP2A, GAP43, MYLK-AS1, ADCY5, PROSER2-AS1, PROSER2, HSPBAP1, ITGA8, MLF2, PIM1, NECTIN3-AS1, NECTIN3, CABLES1, PIGN, BCL2, KLHL14,
PERP, LOC100130476, TNFAIP3, CUBN, SNORD41, FBXW9, DHPS, MAN2B1, WDR83, WDR83OS, TNPO2, GET3, TRIR, DSC2, SEMA5B, HMGA1P7, PTF1A, STXBP5-AS1, MSRB2, PLAGL2, TSPYL3, CDH7, PLCXD2, ZBED2, POFUT1,
MIR4642, CD96, MIR4462, HHLA2, MDGA1, RNF8, PACRG, MYH15, LOC100130992, EBLN1, OPTN, MIR567, C3orf52, GCSAM, DSG3, RETNLB, SGK1, TRAT1, MIR1265, SAMD5, FBXO40, UGT2B7, IQCB1, GOLGB1, CCDC3,
DNASE2, MAP3K5, CDNF, SUV39H2, LINC00635, HSPA14, NFKBIE, MIR4647, SLC35B2, TMEM151B, HSP90AB1, DRC5, ZNF564, TAGLN3, ABHD10, TMPRSS7, ARL5B, NSUN6, SLC9C1, MRPL14, SLC29A1, CDC123, MIR4465, MYLK, PHLDB2,
IFT57, DRD3, ZNF80, QTRT2, NAA50, USF3, PHACTR2, MOXD1, SFMBT2, PRPF18, BEND7, NACC1, LYL1, TRMT1, IER2, STX10, DNAJC1, RSU1, CD200R1L, CD200R1, SPAG6, LOC100499489, CTAGE1, SASH1, DSC3,
KIF3B, MYO3A, DSG4, H2BW2, ST8SIA6-AS1, HOOK2, BEST2, GATA6, LINC01205, DPPA4, TRDMT1, CCDC14, ROPN1, LINC03040, ITIH5, SLC35A5, SPATS1, NOL4L, ARMC3, VEGFA, DZIP3, ATP6V1A, ASXL1, HACD1, UMPS,
BTLA, TMEM217, COMMD3, MIR5002, CD200, MIR4675, GUCA1C, MIR603, MAST1, RTBDN, PEX7, LINC01512, CALR, FARSA, KLF1, SYCE2, GCDH, ANO2, GADD45GIP1, RAD23A, LINC00636, BOC, AARS2, SEPHS1, GTPBP6,
PLCXD1, SLC39A12-AS1, TMEM63B, CAPN11, ZDHHC23, GPR158-AS1, DCLRE1C, CCDC191, SLC39A12, GLO1, AFDN-DT, CD47, MIR568, MIR3939, FAM107B, RNASET2, TIGIT, MIR1915, MIR1915HG, ZNF709, LINC01252, SKIDA1, MIR3134, NUP210P1, ITIH2,
KIN, RNASEH2A, PRDX2, ATP5F1C, JUNB, TAF3, GATA3-AS1, CCDC80, GATA3, ETV6, PRKCQ-AS1, CEP43, BBX, PRKCQ, RIOK3, SLC35D4, H2BW1, GTPBP2, YY1P2, LINC00488, C3orf85, PXMP4, DPPA2, VIM, ATG3,
MUC13, DDX12P, ALG1L1P, FAM86JP, CCR6, OTUD1, HCK, TM9SF4, C3orf22, TXNRD3, CHST13, UROC1, ZXDC, CFAP100, CDC5L, DAND5, MRPS18A, KIR2DL4, UTRN, CCM2L, UGT2B11, LINC00685, MIR924HG, TUBBP5, GPR31,
COMMD3-BMI1, BMI1, ZBTB20-AS1, NEBL-AS1, ARHGAP21, NXPH2, SPOPL, LINC01558, BORCS5, KLF15, PRTFDC1, VWF, GOLT1B, SPX, RECQL, GRAMD1C, THNSL1, ENKUR, KCNK5, FRMD4A, SAYSD1, GLP1R, CLEC1B, CD69, CLEC2A,
CLEC2B, CLEC12B, CLEC12A, KLRF2, KLRF1, CLECL1, LOC374443, KLRB1, CLEC2D, CACNB2, BTBD9, LOC642846, KCNK16, KCNK17, DEFB115, DEFB116, ALDH1L1-AS1, ALDH1L1, SLC41A3, TTC39C, MIR5704, CACNA1A, MAD2L1BP, ST8SIA6, C10orf67,
HNMT, LINC00700, MIR548I1, CCDC178, TDRG1, LINC00951, ALDH1L1-AS2, ITGB5, XKR7, PPP2R3B, LOC100131047, AHI1-DT, DEFB122, DEFB121, DEFB123, RMND5A, RNF103-CHMP3, LOC399715, NEBL, FBH1, ANKRD16, IL15RA, PIK3R4, COL6A6, TAS2R31,
EYA4, MIR3155B, MIR3155A, DEFB124, RBM17, PZP2P, LINC00987, PZP, KLRA1P, MAGOHB, KALRN, LINC00028, REM1, IL2RA, PYROXD1, RPRD1A, NPC1, ANKRD29, RAB7A, DNAH8, PLXDC2, DEFB118, DEFB119, GDI2, CLEC1A,
CLEC9A, CLEC7A, TAS2R19, OLR1, ACKR4, TAS2R10, TAS2R9, PRH1, PRR4, NFIX, TCP10L2, LINC00200, UBA5, NPHP3, CHCHD6, NPHP3-AS1, ASTE1, NUDT16, ACAD11, LOC339874, NUDT16L2P, SERPINB3, NPHP3-ACAD11, RMC1, NEK11,
GABARAPL1, KLHDC3, GNMT, CNPY3, PTCRA, MEA1, RRP36, PPP2R5D, PEX6, CUL7, MRPL2, POLH, RSPH9, MLLT10, LAMA3, TJAP1, LRRC73, DLK2, POLR1C, YIPF3, XPO5, TTBK1, SLC22A7, CRIP3, PRH2,
TAS2R20, TAS2R50, ZNF318, TAS2R14, TAS2R13, ABCC10, PLXNA1, KLRG1, PHC1, M6PR, CLEC6A, RIMKLB, TAS2R30, APOBEC2, OARD1, TSPO2, TREML1, NFYA, UNC5CL, ADCY10P1, KLF6, ABTB1, PODXL2, MCM2, TPRA1,
LRFN2, LINC00707, MIR5092, HEG1, SLC12A8, TAS2R8, TAS2R7, FAM66C, MCTS2, SLCO1B1, MIR548O2, OSBPL11, TOPBP1, CDV3, BFSP2, HM13-AS1, MEIG1, TMEM52B, HM13, DIP2C-AS1, MIR5699, LOC653712, PDRG1, IDI1, IDI2-AS1,
LDHB, TTLL2, GYS2, IDI2, GTPBP4, CFAP92, ACAD9, GP9, UNC93A, EFCC1, RAB43, WDR37, CNBP, IAPP, KLRC4, DNAJC13, C1QL3, SEC61A1, LOC90246, FAM86HP, A2M-AS1, A2M, LINC00612, ACP3, ATP2C1,
MRPL3, SNORA58, PFKFB3, MOCS1, ROPN1B, DAAM2, TCP10L3, KLRD1, ID1, MIR3193, DNPH1, SRF, CUL9, RHO, H1-8, EFCAB12, MBD4, IFT122, TRH, CLEC4E, CLEC4D, AICDA, MFAP5, A2ML1, TMCC1-DT,
TREM2, ASB13, MGLL, PITRM1-AS1, KIF6, PITRM1, ZNF148, DNAJB8-AS1, DNAJB8, GATA2, IGSF11, YBX3, ADARB2-AS1, COL6A5, SLCO1A2, KLRC1, PIP4K2A, SNX4, TF, H1-10-AS1, HMCES, COPG1, H1-10, ZFAND3, LARP4B,
PIBF1, ISY1, ISY1-RAB43, TAS2R42, TTLL9, RUVBL1, KCNJ8, ESR1, STAM, PTER, RPN1, ADARB2, LINC01565, LOC146481, SNORA7B, PTK7, RPL32P3, AHI1, PLXND1, PEX39, RPL7L1, EEFSEC, TASOR2, TREML3P, TREML2,
DUSP15, KBTBD12, FOXS1, MIR4641, MYLK2, FOXP4, MYB, SRPRB, ATP8B1, ZMYND11, COX4I2, SEC61A2, ABCC9, LOC100130700, CMAS, KLC4, PFKP, TMCC1, TBCC, ATP6V0CP3, BICRAL, TRAPPC11, RWDD4, NCR2, TREML5P,
TREML4, TREM1, MORC1, LINC00701, BCL2L1, TPX2, LOC283914, GOLGA8S, C3orf36, SOX14, CLDN22, CLDN24, RAB6B, LOC389247, ING2, CDKN2AIP, DHTKD1, A4GNT, ST8SIA1, DIP2C, ALG1L2, FOXL2NB, FOXL2, PRPH2, NME9,
PGC, TFEB, MDFI, PRR23B, PRR23C, PRR23A, UBR2, AMOTL2, KY, SLCO2A1, ANAPC13, MIR4788, MC5R, CEP63, CLDN18, PLEKHG1, PISRT1, DBR1, ARMC8, KLF5, DZIP1L, WWC2-AS2, CIBAR1P2, MRAS, CXADRP3,
POTEC, FRS3, TOMM6, PRICKLE4, DCTD, KLRK1, KLRC4-KLRK1, BPESC1, MIR4526, MIMS1, RNMT, NKAIN2, USP17L3, UCN3, TUBAL3, RYK, NMNAT3, CALML5, CALML3, NET1, KIF26A, ASPG, MIR203A, MIR203B, RBP1,
COL6A4P2, RBP2, UGT2A3, CYP4F35P, ESYT3, FAIM, CEP70, TRERF1, MC2R, TDRD9, ATP5MJ, BYSL, MED20, RD3L, PPP1R13B-DT, PXYLP1, SLC25A36, MIR5190

Low copy number (352):
LOC158434, CSNK1G3, LINC00092, ABCG2, TRHDE-AS1, ERCC6L2, SNX2, ZCCHC9, CEP120, PRDM6, ERCC6L2-AS1, RPS4Y1, NREP, MAP2K4, LOC158435, PPIC, SNX24, NKX6-1, WDFY3-AS2, MIR4451, MTRNR2L5, VSNL1, ADH1B, MIR3684, ADH1A,
EIF4E, PCNAP1, ADH4, ADH5, METAP1, LINC01216, LAMTOR3, DNAJB14, DDIT4L, H2AZ1, LOC256880, DAPP1, CENPE, CISD2, TACR3, DFFA, CENPS, CORT, CENPS-CORT, PGD, TRMT10A, C4orf17, ADH7, MTTP, COQ2,
HPSE, ABRAXAS1, GPAT3, MRPS18C, HELQ, S1PR1, DNAJA1P5, SPP1, HSP90AB3P, DMP1, NUDT9, HSD17B11, KLHL8, CDS1, EFNA5, PIGY, HERC6, HERC5, PYURF, FAM13A-AS1, NAP1L5, TRHDE, WDFY3, CES1, TIGD2,
STPG2, GPRIN3, PDHA2, ADH6, GUSBP2, PPP3CA-DT, SLC9B2, BDH2, MANBA, RBP7, LZIC, NMNAT1, CTNNBIP1, UBE4B, THAP9, THAP9-AS1, PLAC8, OLFM3, SSBP2, H6PD, ACOT12, IBSP, PKD2, SPARCL1, DSPP,
HSD17B13, HERC3, SNCA-AS1, MMRN1, INTS12, CXXC4, LOC100507053, LOC100506746, C4orf36, SMARCAD1, BMPR1B, EMCN, SLC9B1, SLC39A8, NFKB1, SEC31A, COPS4, KIF1B, MEPE, MIR5705, SLC10A6, PPM1K, RAP1GDS1, ATOH1, LOC729737,
GSTCD, CASZ1, SNCA, CT45A1, ARHGEF38-IT1, PDLIM5, LIN54, ADH1C, PPP3CA, UBE2D3, LGALS9C, DAPL1, CKMT2-AS1, FAM13A, BANK1, GCNT2, CD2AP, CT45A2, TET2, AFF1, CT45A3, DDT, EEF1DP3, HPGDS, DDTL,
ARHGEF38, CLSTN1, SCD5, TSPAN5, GSTT2B, MIR548G, PTPN13, HOXD1, HOXD3, HAGLR, HOXD4, MIR10B, MIR1246, LINC01116, PPA2, HNRNPA3, FKBP7, MIR1258, MTX2, HOXD9, HOXD11, HOXD10, HOXD-AS2, HOXD12, HOXD8,
CWC22, MIR3128, NFE2L2, CTDSPL, PJVK, TTN-AS1, IFT70A, RBM45, IFT70B, EVX2, HOXD13, NEUROD1, LINC01305, SP9, SCRN3, CIRSR, PDK1, NUP35, DNAJC10, FRZB, UBE2E3, PLEKHA3, PRKRA, POLR2J3, AGPS,
RPL23AP7, LNPK, MIR4437, RAPGEF4-AS1, DLX2, METTL8, SLC25A12, DYNC1I2, DCAF17, CHRNA1, WIPF1, CDCA7, LOC100130691, PDE11A, TTN, GORASP2, GAD1, CFAP36, OLA1, GPR155, ATF2, ATP5MC3, MIR933, CHN1, MIR561,
ZSWIM2, MAP3K20-AS1, MOB4, MARS2, RFTN2, LINC01124, SP5, PPP4R3B, ITPRID2, DISP1, SP3, C2orf66, GTF3C3, LOC100130452, DLX1, NCKAP1, TFPI, GULP1, AXDND1, MAP3K20, HSPE1-MOB4, HSPD1, HSPE1, SF3B1, COQ10B,
MSTN, ORMDL1, ASNSD1, PMS1, SLC40A1, HIBCH, PRORSD1P, CFAP210, PHOSPHO2, PPIG, INPP1, ITGA4, KLHL23, SSB, METTL5, PPP1R1C, CCDC150, UBR3, DUSP19, METAP1D, ITGA6, COL3A1, MIR1245A, MIR1245B, MIR3606,
DIRC1, MIR3129, COL5A2, FAM171B, NEMP2, MFSD6, AKAP19, ANKAR, RPS27A, CERS6-AS1, SPC25, DHRS9, CCDC88A, FASTKD1, KLHL41, BBS5, PHOSPHO2-KLHL23, CERKL, ZNF804A, HAT1, CYBRD1, CLHC1, NABP1, NAB1, BOLL,
STK17B, OSGEPL1, SCN7A, B3GALT1, MTIF2, G6PC2, ZC3H15, PEX14, FSIP2, CCDC141, WDR75, TTC21B, LOC100506124, TTC21B-AS1, TLK1, UPK3BL1, FCGR1CP, POLR2J2, CALCRL, ITGAV, RAPGEF4, ANKRD44, MYO1B, MIR4774, NOSTRIN,
RASA4, BAGE3, BAGE2, BAGE4, GALNT3, AGBL4, PCGEM1, SLC39A10, LOC654342, GLS, SPDYE2B, SPDYE2, GCG, FAP, GCA, DPP4, RTN4, TPTE, SATB2-AS1, STAT4, SLC38A11, IFIH1, HECW2, SATB2, LOC100507140,
SNORA70F, MAIP1
